# arginine catabolic process (GO:0006527)

Organism: Danio rerio
Source: FishEnrichr library GO Biological Process GeneRIF Predicted zscore
Set type: genes predicted for the term from their co-expression with genes already linked to it

Genes (92):
- dtl (denticleless E3 ubiquitin protein ligase adapter)
- epcam (epithelial cell adhesion molecule)
- pak4 (p21 protein (Cdc42/Rac)-activated kinase 4)
- llgl1 (LLGL scribble cell polarity complex component 1)
- ncaph (non-SMC condensin I complex, subunit H)
- sass6 (SAS-6 centriolar assembly protein)
- asz1 (ankyrin repeat, SAM and basic leucine zipper domain containing 1)
- mid1ip1l (MID1 interacting protein 1, like)
- lmo7b (LIM domain 7b)
- tgfb1b (transforming growth factor, beta 1b)
- lpp (LIM domain containing preferred translocation partner in lipoma)
- ahctf1 (AT-hook containing transcription factor 1)
- ippk (inositol-pentakisphosphate 2-kinase)
- irag2 (inositol 1,4,5-triphosphate receptor associated 2)
- lnx2b (ligand of numb-protein X 2b)
- cdt1 (chromatin licensing and DNA replication factor 1)
- aspm (assembly factor for spindle microtubules)
- gspt1l (G1 to S phase transition 1, like)
- heatr1 (HEAT repeat containing 1)
- vclb (vinculin b)
- tmem88a (transmembrane protein 88 a)
- septin9a (septin 9a)
- ninl (ninein-like)
- pitpnaa (phosphatidylinositol transfer protein, alpha a)
- slc25a25a (solute carrier family 25 member 25a)
- ajuba (ajuba LIM protein)
- flt1 (fms related receptor tyrosine kinase 1)
- mt2 (metallothionein 2)
- smyd5 (SMYD family member 5)
- gadd45ab (growth arrest and DNA damage inducible alpha b)
- eng (endoglin)
- kif11 (kinesin family member 11)
- top2a (DNA topoisomerase II alpha)
- sox18 (SRY-box transcription factor 18)
- itpr3 (inositol 1,4,5-trisphosphate receptor, type 3)
- ca15b (carbonic anhydrase 15b)
- rock2a (rho-associated, coiled-coil containing protein kinase 2a)
- slc16a3b (solute carrier family 16 member 3b)
- kdrl (kinase insert domain receptor like)
- ehd1b (EH domain containing 1b)
- aurka (aurora kinase A)
- tmprss4a (transmembrane serine protease 4a)
- rab8a (RAB8A, member RAS oncogene family)
- cnp (2',3'-cyclic nucleotide 3' phosphodiesterase)
- plxnb2a.1 (plexin b2a, tandem duplicate 1)
- racgap1 (Rac GTPase activating protein 1)
- jmjd6 (jumonji domain containing 6, arginine demethylase and lysine hydroxylase)
- bmp16 (bone morphogenetic protein 16)
- bmb (brambleberry)
- hells (helicase, lymphoid specific)
- msna (moesin a)
- flna (filamin A, alpha (actin binding protein 280))
- gfi1b (growth factor independent 1B transcriptional repressor)
- pik3c2b (phosphatidylinositol-4-phosphate 3-kinase, catalytic subunit type 2 beta)
- plk1 (polo-like kinase 1 (Drosophila))
- dysf (dysferlin, limb girdle muscular dystrophy 2B (autosomal recessive))
- ncapd2 (non-SMC condensin I complex, subunit D2)
- pard6gb (par-6 family cell polarity regulator gamma b)
- sox19b (SRY-box transcription factor 19b)
- apln (apelin)
- dnmt1 (DNA methyltransferase 1)
- urb2 (URB2 ribosome biogenesis homolog)
- cdh5 (cadherin 5)
- mkks (MKKS centrosomal shuttling protein)
- ctsba (cathepsin Ba)
- chd8 (chromodomain helicase DNA binding protein 8)
- hmmr (hyaluronan mediated motility receptor)
- cyp11a1.1 (cytochrome P450 family 11 subfamily A member 1, tandem duplicate 1)
- tie1 (tyrosine kinase with immunoglobulin-like and EGF-like domains 1)
- fn1b (fibronectin 1b)
- vegfc (vascular endothelial growth factor c)
- rbpja (recombination signal binding protein for immunoglobulin kappa J region a)
- tnpo2a (transportin 2a)
- manf (mesencephalic astrocyte-derived neurotrophic factor)
- ctnna1 (catenin alpha 1)
- micall2b (mical-like 2b)
- ccnb2 (cyclin B2)
- stab2 (stabilin 2)
- mcc (MCC regulator of WNT signaling pathway)
- anln (anillin, actin binding protein)
- sox7 (SRY-box transcription factor 7)
- caprin2 (caprin family member 2)
- mylipa (myosin regulatory light chain interacting protein a)
- cdh1 (cadherin 1, type 1, E-cadherin (epithelial))
- bmp15 (bone morphogenetic protein 15)
- p2rx4a (purinergic receptor P2X, ligand-gated ion channel, 4a)
- brca2 (BRCA2 DNA repair associated)
- micall2a (mical-like 2a)
- tpm3 (tropomyosin 3)
- ccnb1 (cyclin B1)
- myh9a (myosin, heavy chain 9a, non-muscle)
- avd (avidin)
